Organism: Schizosaccharomyces pombe
Source: PomBase single-locus phenotype annotations

Genes whose perturbation gives this phenotype (1):
- plr1 (pyridoxal reductase Plr1): plr1delta (deletion, Enzyme assay data) PMID:15047724

Phenotype: normal pyridoxal kinase activity
A molecular function phenotype in which the observed rate of pyridoxal kinase activity is normal (i.e. indistinguishable from wild type).
Identifier: FYPO:0004149
Parent terms: is a normal catalytic activity
